Disease: GM1 gangliosidosis
Species: Rattus norvegicus
Database: Rat Genome Database disease ontology annotations
Description: A gangliosidosis that is characterized by progressive destruction of nerve cells in the brain and spinal cord and that has material basis in mutations in the gene encoding beta-galactosidase-1 (GLB1) resulting in build up of GM1 ganglioside.
Identifier: DOID:3322
Synonyms: Beta-Galactosidase-1 (GLB1) Deficiency; beta galactosidase 1 deficiency; Beta Galactosidase 1 Deficiency Disease; beta Galactosidase Deficiency; Beta Galactosidosis; Deficiencies, GLB1
Parent terms: is a gangliosidosis
Child terms with annotated genes: GM1 gangliosidosis type 3 (1); GM1 gangliosidosis type 2 (1); GM1 gangliosidosis type 1 (3)
Evidence codes: ISO sequence orthology; ISS sequence or structural similarity

Genes annotated directly (1):
- Glb1 (galactosidase, beta 1): ISO from CTD; ISO from ClinVar PMID:10338095; ISO PMID:10737981; 2 more | treatment, ISO PMID:25964428

Further genes annotated to more specific terms (2):
- Cdh1 (cadherin 1)
- Msh6 (mutS homolog 6)
